# SS18

Organism: Homo sapiens
Source: Harmonizome dataset Pathway Commons Protein-Protein Interactions
Set type: interacting protein
Association: protein-protein associations from low-throughput or high-throughput protein-protein interaction data
Measurement: association by data aggregation

synovial sarcoma translocation, chromosome 18.  (NCBI Entrez Gene Database, 6760)

Genes (42):
ACTB, ACTL6A, ARID1A, ARID1B, ARID2, ATF2, BCL7A, BCL7B, BRD7, CNOT2, CST11, CUL3, DPF2, EED, EIF3A, ELAVL1, EP300, EZH2, GRB2, H3-3A, HDAC1, HDAC2, JUN, LRP8, MLLT10,
NOP58, PHF10, RBM14, SMARCA2, SMARCA4, SMARCA5, SMARCB1, SMARCC1, SMARCC2, SMARCD1, SMARCD2, SMARCE1, SSX1, SUZ12, TLE1, TTC14, YWHAG

Link: http://www.ncbi.nlm.nih.gov/gene/6760
